# Naive B cell, Undefined

Organism: Homo sapiens
Source: CellMarker 2.0
Tissue: Undefined
Condition: normal

Marker genes (8):
- CCR7 (C-C motif chemokine receptor 7): experiment (PMID 34465614)
- CD19 (CD19 molecule): company (PMID )
- CD27 (CD27 molecule): company (PMID )
- CD38 (CD38 molecule): company (PMID )
- IgD: company (PMID )
- IGHD (immunoglobulin heavy constant delta): experiment (PMID 34465614)
- IGHM (immunoglobulin heavy constant mu): experiment (PMID 34465614)
- IL4R (interleukin 4 receptor): experiment (PMID 34465614)

Cell Ontology: CL:0000788
Papers: B-Cell Compartmental Features and Molecular Basis for Therapy in Autoimmune Disease. Neurology(R) neuroimmunology & neuroinflammation 2021 (PMID 34465614)
